Arntl
Mus musculus, miEAA, miRTarBase mature

microRNAs (3):
mmu-miR-142a-3p, mmu-miR-155-5p, mmu-miR-27b-3p
